Disease: oblique facial clefting 1
Species: Xenopus tropicalis
Database: Alliance of Genome Resources disease annotations
Description: An orofacial cleft characterized by a congenital unilateral or bilateral oculo-facial defect beginning at the upper lip lateral to the Cupid's bow, then running lateral to the nasal wing, ending at the the lower eyelid lateral to the inferior punctum that has material basis in heterozygous mutation in the SPECC1L gene on chromosome 22q11.23.
Identifier: DOID:0111706
Synonyms: OBLFC1; oblique facial clefts; Oculomaxillofacial Dysostosis; oculomaxillofacial dysplasia with oblique facial clefts; Richieri Costa Gorlin syndrome; Tessier number 4 facial cleft
Parent terms: is a orofacial cleft; is a autosomal dominant disease; is a Crouzon syndrome; is a Maxillofacial Abnormalities; is a Eye Abnormalities
Evidence codes: IEA electronic annotation

Associated genes (1):
- specc1l (sperm antigen with calponin homology and coiled-coil domains 1-like): implicated via orthology, IEA based on SPECC1L (Hsa)
